# Endomesoderm

Organism: Homo sapiens
Source: Enrichr library Jensen TISSUES
Set type: genes or proteins expressed in a tissue or cell type
Resource: http://tissues.jensenlab.org/

Genes (12):
- ACVR1C (activin A receptor type 1C)
- GDF1 (growth differentiation factor 1)
- HESX1 (HESX homeobox 1)
- HSD11B2 (hydroxysteroid 11-beta dehydrogenase 2)
- LEFTY2 (left-right determination factor 2)
- LHX1 (LIM homeobox 1)
- NKX1-2 (NK1 homeobox 2)
- NOMO2 (NODAL modulator 2)
- OSR1 (odd-skipped related transcription factor 1)
- RNF111 (ring finger protein 111)
- WNT3 (Wnt family member 3)
- ZYG11B (zyg-11 family member B, cell cycle regulator)
